# COL6A3

Organism: Homo sapiens
Source: Harmonizome dataset Pathway Commons Protein-Protein Interactions
Set type: interacting protein
Association: protein-protein associations from low-throughput or high-throughput protein-protein interaction data
Measurement: association by data aggregation

collagen, type VI, alpha 3. This gene encodes the alpha-3 chain, one of the three alpha chains of type VI collagen, a beaded filament collagen found in most connective tissues. The alpha-3 chain of type VI collagen is much larger than the alpha-1 and -2 chains. This difference in size is largely due to an increase in the number of subdomains, similar to von Willebrand Factor type A domains, that are found in the amino terminal globular domain of all the alpha chains. These domains have been shown to bind extracellular matrix proteins, an interaction that explains the importance of this collagen in organizing matrix components. Mutations in the type VI collagen genes are associated with Bethlem myopathy, a rare autosomal dominant proximal myopathy with early childhood onset. Mutations in this gene are also a cause of Ullrich congenital muscular dystrophy, also referred to as Ullrich scleroatonic muscular dystrophy, an autosomal recessive congenital myopathy that is more severe than Bethlem myopathy. Multiple transcript variants have been identified, but the full-length nature of only some of these variants has been described. [provided by RefSeq, Jun 2009] (NCBI Entrez Gene Database, 1293)

Genes (22):
PLOD3 CRTAP ITGAV P3H2 ITGB1 PXN DYSF PLOD1 PPIB MMP2 ITGA1 COLGALT1 ITGA2 P3H1 PDIA3 ITGB3 FYN P3H3 COLGALT2 PLOD2 ITGA5 PRKCZ

Link: http://www.ncbi.nlm.nih.gov/gene/1293
